Disease: Ullrich congenital muscular dystrophy 1B
Species: Homo sapiens
Database: Alliance of Genome Resources disease annotations
Description: An Ullrich congenital muscular dystrophy characterized by generalized muscle weakness and striking hypermobility of distal joints in conjunction with variable contractures of more proximal joints and normal intelligence that has material basis in homozygous, compound heterozygous, or heterozygous mutation in the COL6A2 gene on chromosome 21q22.
Identifier: DOID:0060942
Synonyms: UCMD1B
Parent terms: is a Ullrich congenital muscular dystrophy
Evidence codes: IAGP association of genotype and phenotype

Associated genes (1):
- COL6A2 (collagen type VI alpha 2 chain): implicated, IAGP
